Curated Gene Ontology annotations of one organism
Evidence codes: ISS sequence or structural similarity

mitochondrial inner membrane (cellular component, GO:0005743)
- MT-CYB (Cytochrome b): located in, ISS

proton-transporting ATP synthase complex (cellular component, GO:0045259)
- MT-ATP8 (ATP synthase F(0) complex subunit 8): part of, ISS

Organism: Glis glis
